GO term: homocysteine metabolic process
Species: Aspergillus nidulans FGSC A4
Database: Gene Ontology annotations
Description: The chemical reactions and pathways involving homocysteine, the amino acid alpha-amino-gamma-mercaptobutanoic acid. Homocysteine is an important intermediate in the metabolic reactions of its S-methyl derivative, methionine.
Identifier: GO:0050667
Synonyms: Hcy metabolic process; Hcy metabolism; homocysteine metabolism
Parent terms: is a sulfur amino acid metabolic process; is a non-proteinogenic amino acid metabolic process
Child terms with annotated genes: transsulfuration (1); L-methionine cycle (6); L-homocysteine catabolic process (1); L-homocysteine biosynthetic process (1)
Aspect: biological process
Evidence codes: IBA biological aspect of ancestor

Genes annotated directly (1):
- ANIA_02042 (FAD binding domain protein): involved in, IBA

Further genes annotated to more specific terms (9):
mde1, ANIA_01263, ANIA_05820, mri1, ANIA_02410, cysD, adi1, AN10230, ANIA_06399
